# Scleroderma, Diffuse

Organism: Homo sapiens
Source: Harmonizome dataset CTD Gene-Disease Associations
Set type: disease
Association: gene-disease associations by manual literature curation
Measurement: association by literature curation

Genes (23):
IL4, TP53, IL10, TNF, IL6, IFNG, BIRC3, BCL2L1, ABCB1, BCL2, IL1B, GADD45A, HSPA5, SPARC, TNFAIP3, EGR1, MPO, SRXN1, IL1RN, EGFR, CXCR4, XBP1, BAX

Link: http://ctdbase.org/detail.go?type=disease&acc=MESH:D045743
